# Elevated expression in skin 1 (tissue)

Organism: Homo sapiens
Source: Human Protein Atlas

Genes (604):
- AADACL2: (tissue enriched, 10.1 nTPM)
- AADACL3: (tissue enhanced, 3.0 nTPM)
- ABCA12: (tissue enhanced, 19.6 nTPM)
- ABHD12B: (group enriched, 9.8 nTPM)
- ACER1: (tissue enriched, 85.7 nTPM)
- ACP4: (group enriched, 1.1 nTPM)
- ACP7: (tissue enhanced, 5.6 nTPM)
- ACSBG1: (group enriched, 13.5 nTPM)
- ACSM6: (tissue enhanced, 1.5 nTPM)
- ADGRF4: (tissue enhanced, 36.6 nTPM)
- ADRB2: (tissue enhanced, 36.9 nTPM)
- AHNAK2: (tissue enhanced, 294.4 nTPM)
- AJUBA: (tissue enhanced, 58.2 nTPM)
- ALDH3B2: (tissue enhanced, 126.8 nTPM)
- ALOX12B: (tissue enriched, 89.6 nTPM)
- ALOXE3: (tissue enriched, 53.8 nTPM)
- ALS2CL: (tissue enhanced, 31.1 nTPM)
- ALX3: (tissue enhanced, 6.8 nTPM)
- ANKK1: (tissue enhanced, 3.3 nTPM)
- ANKRD22: (tissue enhanced, 23.5 nTPM)
- ANKRD35: (tissue enhanced, 58.1 nTPM)
- ANO9: (tissue enhanced, 26.3 nTPM)
- ANXA8: (tissue enhanced, 252.1 nTPM)
- ANXA8L1: (tissue enhanced, 307.2 nTPM)
- APCDD1: (tissue enhanced, 122.7 nTPM)
- AQP3: (tissue enhanced, 554.4 nTPM)
- ARHGAP40: (group enriched, 42.4 nTPM)
- ARHGEF19: (tissue enhanced, 26.8 nTPM)
- ARHGEF5 (Rho guanine nucleotide exchange factor 5): (tissue enhanced, 45.2 nTPM)
- ARSF: (tissue enhanced, 5.3 nTPM)
- ASCL2: (tissue enhanced, 8.0 nTPM)
- ASPHD2: (tissue enhanced, 10.4 nTPM)
- ASPRV1: (tissue enriched, 614.8 nTPM)
- ATP12A: (group enriched, 5.8 nTPM)
- ATP2C2: (tissue enhanced, 24.5 nTPM)
- ATP6V1C2: (tissue enhanced, 82.8 nTPM)
- AVPI1: (tissue enhanced, 104.5 nTPM)
- AWAT1: (tissue enhanced, 1.9 nTPM)
- AWAT2: (tissue enriched, 10.7 nTPM)
- B3GNT4: (tissue enhanced, 2.6 nTPM)
- BCL11A: (tissue enhanced, 44.7 nTPM)
- BCL11B: (group enriched, 14.2 nTPM)
- BCL2L10: (tissue enhanced, 6.5 nTPM)
- BEST2: (group enriched, 16.9 nTPM)
- BICD2: (tissue enhanced, 60.5 nTPM)
- BLMH: (tissue enhanced, 128.4 nTPM)
- BNIPL: (group enriched, 170.9 nTPM)
- BPIFC: (tissue enriched, 42.9 nTPM)
- BTBD16: (tissue enhanced, 7.9 nTPM)
- C15orf62 (chromosome 15 open reading frame 62): (tissue enhanced, 16.6 nTPM)
- C19orf33: (tissue enhanced, 440.6 nTPM)
- C1orf74: (tissue enhanced, 6.4 nTPM)
- C1QTNF12: (tissue enhanced, 6.2 nTPM)
- C1QTNF9B: (tissue enhanced, 16.9 nTPM)
- C22orf23: (group enriched, 24.5 nTPM)
- C2CD4D: (tissue enhanced, 2.2 nTPM)
- C3orf52: (tissue enhanced, 25.9 nTPM)
- C5orf46: (group enriched, 112.2 nTPM)
- C6orf132: (tissue enhanced, 65.5 nTPM)
- C6orf15: (group enriched, 6.3 nTPM)
- CA12: (tissue enhanced, 134.2 nTPM)
- CACNB4 (calcium voltage-gated channel auxiliary subunit beta 4): (group enriched, 6.9 nTPM)
- CALML3: (tissue enhanced, 277.9 nTPM)
- CALML5: (tissue enriched, 2986.9 nTPM)
- CAMSAP3: (tissue enhanced, 59.9 nTPM)
- CAPNS2: (tissue enhanced, 99.0 nTPM)
- CARD14: (tissue enhanced, 9.9 nTPM)
- CARD18 (caspase recruitment domain family member 18): (tissue enriched, 40.1 nTPM)
- CASP14: (tissue enriched, 458.8 nTPM)
- CASZ1: (tissue enhanced, 46.8 nTPM)
- CBLC: (tissue enhanced, 40.7 nTPM)
- CCDC120: (tissue enhanced, 28.0 nTPM)
- CCDC39: (tissue enhanced, 19.1 nTPM)
- CCL22: (tissue enhanced, 6.2 nTPM)
- CCL27: (tissue enriched, 456.6 nTPM)
- CCN6: (tissue enhanced, 2.8 nTPM)
- CD207: (tissue enriched, 82.8 nTPM)
- CDC42BPG: (tissue enhanced, 31.5 nTPM)
- CDHR1: (group enriched, 202.3 nTPM)
- CDSN (corneodesmosin): (tissue enriched, 663.9 nTPM)
- CDX4 (caudal type homeobox 4): (tissue enriched, 1.0 nTPM)
- CEBPA: (group enriched, 115.0 nTPM)
- CELSR2: (tissue enhanced, 23.4 nTPM)
- CENPP: (tissue enhanced, 20.3 nTPM)
- CERS3: (tissue enhanced, 61.6 nTPM)
- CGB7: (tissue enhanced, 2.7 nTPM)
- CHP2: (group enriched, 141.2 nTPM)
- CLCA2: (tissue enhanced, 83.8 nTPM)
- CLDN1: (tissue enhanced, 275.6 nTPM)
- CLEC12B: (tissue enhanced, 4.2 nTPM)
- CLEC2A: (tissue enriched, 54.3 nTPM)
- CLIC3: (group enriched, 164.4 nTPM)
- COL17A1: (tissue enriched, 548.0 nTPM)
- COL6A5: (tissue enhanced, 4.5 nTPM)
- COL7A1: (tissue enhanced, 92.9 nTPM)
- CPA4: (tissue enhanced, 53.9 nTPM)
- CRYBG2 (crystallin beta-gamma domain containing 2): (group enriched, 22.8 nTPM)
- CST6: (tissue enriched, 1026.8 nTPM)
- CTAGE4: (tissue enhanced, 9.8 nTPM)
- CTAGE8: (tissue enhanced, 6.4 nTPM)
- CTNNBIP1: (tissue enhanced, 410.4 nTPM)
- CWH43: (tissue enhanced, 24.1 nTPM)
- CXADR: (tissue enhanced, 50.3 nTPM)
- CXCL14 (C-X-C motif chemokine ligand 14): (tissue enhanced, 767.1 nTPM)
- CYP26B1: (tissue enhanced, 29.6 nTPM)
- CYP27C1: (tissue enhanced, 4.8 nTPM)
- CYP2W1: (group enriched, 10.2 nTPM)
- CYP4F22: (tissue enhanced, 55.8 nTPM)
- DAPL1: (tissue enhanced, 292.7 nTPM)
- DCD: (tissue enriched, 3313.5 nTPM)
- DCST1: (group enriched, 2.9 nTPM)
- DCST2: (tissue enhanced, 4.3 nTPM)
- DCT: (tissue enriched, 101.6 nTPM)
- DEGS1: (tissue enriched, 505.2 nTPM)
- DEGS2: (tissue enhanced, 52.1 nTPM)
- DGAT2: (group enriched, 147.4 nTPM)
- DGAT2L6: (group enriched, 6.1 nTPM)
- DLK2: (tissue enhanced, 12.3 nTPM)
- DLX3: (tissue enriched, 51.9 nTPM)
- DLX4: (tissue enhanced, 2.9 nTPM)
- DLX5: (tissue enhanced, 26.1 nTPM)
- DMKN: (tissue enriched, 4625.2 nTPM)
- DNASE1L2: (group enriched, 43.9 nTPM)
- DSC1: (tissue enriched, 216.0 nTPM)
- DSC3: (group enriched, 351.6 nTPM)
- DSG1: (tissue enriched, 533.0 nTPM)
- DSG4: (tissue enriched, 2.4 nTPM)
- DSP: (tissue enhanced, 807.7 nTPM)
- DUOX1: (tissue enhanced, 98.9 nTPM)
- DUOXA1: (tissue enhanced, 65.3 nTPM)
- DUSP14: (tissue enhanced, 44.5 nTPM)
- EEF2K (eukaryotic elongation factor 2 kinase): (tissue enhanced, 45.9 nTPM)
- EFNA3: (tissue enhanced, 94.6 nTPM)
- EFNA4: (tissue enhanced, 29.2 nTPM)
- EGLN3: (tissue enhanced, 114.3 nTPM)
- EGR3: (tissue enhanced, 41.7 nTPM)
- ELL3: (tissue enhanced, 25.0 nTPM)
- ELMOD1 (ELMO domain containing 1): (group enriched, 27.3 nTPM)
- ELOVL3: (tissue enriched, 28.1 nTPM)
- EN1 (engrailed homeobox 1): (group enriched, 10.0 nTPM)
- ENSG00000268533: (tissue enhanced, 6.2 nTPM)
- ENSG00000273554: (tissue enhanced, 1.5 nTPM)
- EPHB3: (tissue enhanced, 49.5 nTPM)
- EPHB6 (EPH receptor B6): (tissue enhanced, 79.7 nTPM)
- EPHX3: (group enriched, 73.7 nTPM)
- EPN3: (tissue enhanced, 30.1 nTPM)
- EPPK1: (tissue enriched, 15.2 nTPM)
- EPS8L1: (tissue enhanced, 59.2 nTPM)
- ESYT3: (tissue enhanced, 6.1 nTPM)
- ETDC: (tissue enhanced, 1.0 nTPM)
- ETV7: (tissue enhanced, 14.5 nTPM)
- EVPL: (tissue enhanced, 148.1 nTPM)
- EVPLL: (tissue enhanced, 6.0 nTPM)
- EXPH5: (tissue enhanced, 24.4 nTPM)
- FABP9: (tissue enriched, 33.5 nTPM)
- FAM110A: (tissue enhanced, 68.7 nTPM)
- FAM25A (family with sequence similarity 25 member A): (tissue enhanced, 173.2 nTPM)
- FAM25C: (group enriched, 37.6 nTPM)
- FAM25G: (group enriched, 37.8 nTPM)
- FBXO27: (tissue enhanced, 35.4 nTPM)
- FBXW7: (tissue enhanced, 57.7 nTPM)
- FCER1A: (tissue enhanced, 35.1 nTPM)
- FCHO1: (tissue enhanced, 20.2 nTPM)
- FGF22: (tissue enhanced, 13.0 nTPM)
- FGFR3: (tissue enhanced, 256.5 nTPM)
- FLG: (tissue enriched, 432.6 nTPM)
- FLG2: (tissue enriched, 456.4 nTPM)
- FOXN1: (tissue enhanced, 38.8 nTPM)
- FZD10: (tissue enhanced, 8.9 nTPM)
- GAL3ST4: (tissue enhanced, 26.6 nTPM)
- GAN: (tissue enriched, 23.5 nTPM)
- GATA3: (tissue enhanced, 169.0 nTPM)
- GCSAM: (group enriched, 16.1 nTPM)
- GDPD2: (tissue enhanced, 45.1 nTPM)
- GGT6: (tissue enhanced, 51.2 nTPM)
- GJB3: (group enriched, 139.2 nTPM)
- GJB4: (tissue enriched, 58.6 nTPM)
- GJB5: (tissue enhanced, 90.6 nTPM)
- GLTP: (tissue enhanced, 257.2 nTPM)
- GPC1: (tissue enhanced, 213.4 nTPM)
- GPC2: (tissue enhanced, 5.5 nTPM)
- GPNMB (glycoprotein nmb): (tissue enhanced, 548.1 nTPM)
- GPR12: (tissue enhanced, 5.1 nTPM)
- GPR87: (tissue enhanced, 37.4 nTPM)
- GPRC5D: (tissue enriched, 26.4 nTPM)
- GPRIN2: (tissue enhanced, 13.5 nTPM)
- GREP1 (glycine rich extracellular protein 1): (group enriched, 3.5 nTPM)
- GRHL1: (tissue enhanced, 84.6 nTPM)
- GRHL2: (tissue enhanced, 27.0 nTPM)
- GRHL3: (tissue enhanced, 49.4 nTPM)
- GSDMA: (tissue enriched, 58.0 nTPM)
- GSDMC: (tissue enhanced, 25.9 nTPM)
- GSTA3: (group enriched, 24.5 nTPM)
- GSTT2: (tissue enhanced, 3.3 nTPM)
- H2BK1: (tissue enhanced, 3.1 nTPM)
- HAL: (group enriched, 57.7 nTPM)
- HCAR2: (tissue enhanced, 28.9 nTPM)
- HCAR3: (tissue enhanced, 17.8 nTPM)
- HEPHL1 (hephaestin like 1): (group enriched, 3.2 nTPM)
- HES2: (tissue enhanced, 16.1 nTPM)
- HES5: (tissue enhanced, 4.8 nTPM)
- HLA-DQB2: (tissue enhanced, 50.0 nTPM)
- HOPX: (tissue enhanced, 1401.9 nTPM)
- HOXC11: (tissue enhanced, 4.7 nTPM)
- HOXC12: (group enriched, 2.8 nTPM)
- HOXC13: (tissue enriched, 9.2 nTPM)
- HR: (tissue enhanced, 53.0 nTPM)
- HS3ST6 (heparan sulfate-glucosamine 3-sulfotransferase 6): (tissue enriched, 75.2 nTPM)
- IFFO2: (tissue enhanced, 161.4 nTPM)
- IGFL2: (tissue enriched, 39.9 nTPM)
- IGFL3: (tissue enriched, 25.7 nTPM)
- IGFL4: (group enriched, 12.4 nTPM)
- IGSF22: (tissue enhanced, 1.0 nTPM)
- IGSF9: (tissue enhanced, 22.1 nTPM)
- IL17RE: (tissue enhanced, 29.6 nTPM)
- IL18: (tissue enhanced, 140.9 nTPM)
- IL20: (tissue enhanced, 1.2 nTPM)
- IL20RA (interleukin 20 receptor subunit alpha): (tissue enhanced, 35.5 nTPM)
- IL20RB: (group enriched, 165.8 nTPM)
- IL34 (interleukin 34): (tissue enhanced, 62.0 nTPM)
- IL36B: (group enriched, 8.0 nTPM)
- IL36G: (group enriched, 28.0 nTPM)
- IL36R: (tissue enhanced, 11.6 nTPM)
- IL36RN: (tissue enhanced, 60.0 nTPM)
- IL37: (tissue enriched, 114.2 nTPM)
- IL38: (tissue enriched, 12.2 nTPM)
- INAVA: (tissue enhanced, 44.1 nTPM)
- INKA1: (tissue enhanced, 23.2 nTPM)
- IQANK1: (tissue enhanced, 27.0 nTPM)
- IRF6: (tissue enhanced, 104.1 nTPM)
- IRX2: (tissue enhanced, 24.7 nTPM)
- IRX3: (tissue enhanced, 83.4 nTPM)
- IRX4: (tissue enhanced, 20.1 nTPM)
- IRX5: (tissue enhanced, 16.1 nTPM)
- IRX6: (tissue enhanced, 9.8 nTPM)
- ITGB4 (integrin subunit beta 4): (tissue enhanced, 198.6 nTPM)
- ITPRID1: (tissue enhanced, 1.9 nTPM)
- IVL: (group enriched, 156.4 nTPM)
- JUP: (tissue enhanced, 886.7 nTPM)
- KCNJ18: (tissue enriched, 7.3 nTPM)
- KCNK7: (tissue enriched, 89.2 nTPM)
- KCTD15: (tissue enhanced, 75.2 nTPM)
- KLC3: (tissue enhanced, 99.8 nTPM)
- KLF4: (tissue enhanced, 185.8 nTPM)
- KLF5: (tissue enhanced, 221.8 nTPM)
- KLK11: (tissue enhanced, 229.8 nTPM)
- KLK14: (tissue enhanced, 9.9 nTPM)
- KLK5: (tissue enriched, 195.5 nTPM)
- KLK7: (tissue enhanced, 189.2 nTPM)
- KLK8: (group enriched, 96.5 nTPM)
- KLK9 (kallikrein related peptidase 9): (tissue enhanced, 11.3 nTPM)
- KLRF2: (tissue enriched, 11.2 nTPM)
- KPLCE: (tissue enriched, 639.5 nTPM)
- KPRP (keratinocyte proline rich protein): (tissue enriched, 318.1 nTPM)
- KREMEN2: (tissue enhanced, 7.5 nTPM)
- KRT1: (tissue enriched, 12288.0 nTPM)
- KRT10: (tissue enriched, 14580.6 nTPM)
- KRT14: (tissue enriched, 6581.3 nTPM)
- KRT15: (tissue enhanced, 1245.8 nTPM)
- KRT16: (tissue enhanced, 348.3 nTPM)
- KRT17: (tissue enhanced, 953.7 nTPM)
- KRT2: (tissue enriched, 4421.9 nTPM)
- KRT23 (keratin 23): (group enriched, 164.8 nTPM)
- KRT25: (tissue enriched, 101.5 nTPM)
- KRT26: (tissue enriched, 5.3 nTPM)
- KRT27: (tissue enriched, 65.2 nTPM)
- KRT28: (tissue enriched, 10.6 nTPM)
- KRT31: (tissue enriched, 257.3 nTPM)
- KRT32: (group enriched, 16.6 nTPM)
- KRT33A: (tissue enriched, 42.6 nTPM)
- KRT33B: (tissue enriched, 74.2 nTPM)
- KRT34: (tissue enriched, 64.6 nTPM)
- KRT35: (tissue enriched, 55.3 nTPM)
- KRT36: (tissue enhanced, 1.7 nTPM)
- KRT37: (tissue enriched, 6.2 nTPM)
- KRT38: (tissue enriched, 16.2 nTPM)
- KRT39: (tissue enriched, 4.8 nTPM)
- KRT40: (group enriched, 2.1 nTPM)
- KRT5: (group enriched, 5566.5 nTPM)
- KRT6B: (tissue enhanced, 266.2 nTPM)
- KRT71: (tissue enriched, 91.0 nTPM)
- KRT72: (group enriched, 10.7 nTPM)
- KRT73: (tissue enriched, 16.7 nTPM)
- KRT74: (group enriched, 14.6 nTPM)
- KRT75: (tissue enriched, 27.4 nTPM)
- KRT77: (tissue enriched, 262.0 nTPM)
- KRT79: (tissue enriched, 67.0 nTPM)
- KRT80: (tissue enriched, 211.1 nTPM)
- KRT81: (tissue enriched, 131.0 nTPM)
- KRT82 (keratin 82): (tissue enriched, 11.7 nTPM)
- KRT83: (tissue enriched, 60.5 nTPM)
- KRT84: (group enriched, 1.7 nTPM)
- KRT85: (tissue enriched, 158.6 nTPM)
- KRT86: (tissue enriched, 136.3 nTPM)
- KRTAP1-1: (tissue enriched, 73.4 nTPM)
- KRTAP1-3: (tissue enriched, 88.7 nTPM)
- KRTAP1-4: (tissue enriched, 1.4 nTPM)
- KRTAP1-5: (tissue enriched, 71.2 nTPM)
- KRTAP10-1: (tissue enriched, 9.5 nTPM)
- KRTAP10-10: (tissue enriched, 17.1 nTPM)
- KRTAP10-11 (keratin associated protein 10-11): (tissue enriched, 8.4 nTPM)
- KRTAP10-12: (tissue enriched, 9.0 nTPM)
- KRTAP10-2 (keratin associated protein 10-2): (tissue enriched, 13.8 nTPM)
- KRTAP10-3: (tissue enriched, 21.6 nTPM)
- KRTAP10-4: (tissue enriched, 6.9 nTPM)
- KRTAP10-5: (tissue enriched, 15.1 nTPM)
- KRTAP10-6: (tissue enriched, 2.4 nTPM)
- KRTAP10-7: (tissue enriched, 13.0 nTPM)
- KRTAP10-8: (tissue enriched, 7.0 nTPM)
- KRTAP10-9: (tissue enriched, 10.0 nTPM)
- KRTAP11-1: (tissue enriched, 187.3 nTPM)
- KRTAP12-1: (tissue enriched, 22.4 nTPM)
- KRTAP12-2: (tissue enriched, 20.6 nTPM)
- KRTAP12-3: (tissue enriched, 8.5 nTPM)
- KRTAP13-1: (tissue enriched, 8.9 nTPM)
- KRTAP13-2: (tissue enriched, 11.3 nTPM)
- KRTAP16-1: (tissue enriched, 15.4 nTPM)
- KRTAP17-1: (tissue enriched, 21.9 nTPM)
- KRTAP19-1 (keratin associated protein 19-1): (tissue enriched, 16.7 nTPM)
- KRTAP19-3: (group enriched, 15.3 nTPM)
- KRTAP19-5: (tissue enriched, 30.8 nTPM)
- KRTAP2-1: (tissue enriched, 61.9 nTPM)
- KRTAP2-2: (tissue enriched, 49.4 nTPM)
- KRTAP2-3: (tissue enriched, 18.5 nTPM)
- KRTAP2-4: (tissue enriched, 39.7 nTPM)
- KRTAP20-2: (tissue enriched, 1.6 nTPM)
- KRTAP21-2: (group enriched, 1.3 nTPM)
- KRTAP24-1: (tissue enriched, 5.6 nTPM)
- KRTAP26-1: (tissue enriched, 17.7 nTPM)
- KRTAP29-1: (tissue enriched, 1.7 nTPM)
- KRTAP3-1 (keratin associated protein 3-1): (tissue enriched, 218.4 nTPM)
- KRTAP3-2: (tissue enriched, 95.7 nTPM)
- KRTAP3-3: (tissue enriched, 120.5 nTPM)
- KRTAP4-1: (tissue enriched, 19.0 nTPM)
- KRTAP4-11: (tissue enriched, 8.8 nTPM)
- KRTAP4-12: (tissue enriched, 24.2 nTPM)
- KRTAP4-2: (tissue enriched, 20.4 nTPM)
- KRTAP4-3: (tissue enriched, 16.8 nTPM)
- KRTAP4-4: (tissue enriched, 17.2 nTPM)
- KRTAP4-5: (tissue enriched, 11.4 nTPM)
- KRTAP4-6: (tissue enriched, 31.1 nTPM)
- KRTAP4-7: (tissue enriched, 53.2 nTPM)
- KRTAP4-8: (tissue enriched, 22.6 nTPM)
- KRTAP4-9: (tissue enriched, 44.6 nTPM)
- KRTAP5-10: (tissue enhanced, 4.5 nTPM)
- KRTAP5-11: (tissue enriched, 4.8 nTPM)
- KRTAP5-2: (group enriched, 4.4 nTPM)
- KRTAP5-3: (tissue enriched, 7.4 nTPM)
- KRTAP5-4: (tissue enriched, 4.2 nTPM)
- KRTAP5-5: (tissue enriched, 3.2 nTPM)
- KRTAP5-6: (group enriched, 1.0 nTPM)
- KRTAP5-7: (tissue enhanced, 4.8 nTPM)
- KRTAP5-8: (group enriched, 6.9 nTPM)
- KRTAP6-1: (tissue enriched, 1.9 nTPM)
- KRTAP7-1: (tissue enriched, 22.7 nTPM)
- KRTAP8-1: (tissue enriched, 60.5 nTPM)
- KRTAP9-2: (tissue enriched, 27.7 nTPM)
- KRTAP9-3: (tissue enriched, 45.0 nTPM)
- KRTAP9-4: (tissue enriched, 37.1 nTPM)
- KRTAP9-6: (tissue enriched, 2.5 nTPM)
- KRTAP9-7 (keratin associated protein 9-7): (tissue enriched, 7.8 nTPM)
- KRTAP9-8: (tissue enriched, 41.7 nTPM)
- KRTAP9-9: (tissue enriched, 22.8 nTPM)
- KRTDAP: (tissue enhanced, 7413.9 nTPM)
- LAD1: (tissue enhanced, 207.4 nTPM)
- LAMB4: (tissue enriched, 36.7 nTPM)
- LCE1A: (tissue enriched, 379.3 nTPM)
- LCE1B: (tissue enriched, 167.7 nTPM)
- LCE1C: (tissue enriched, 534.9 nTPM)
- LCE1D: (tissue enriched, 87.7 nTPM)
- LCE1E (late cornified envelope 1E): (tissue enriched, 57.8 nTPM)
- LCE1F: (tissue enriched, 154.6 nTPM)
- LCE2A: (tissue enriched, 111.6 nTPM)
- LCE2B: (tissue enriched, 716.6 nTPM)
- LCE2C: (tissue enriched, 313.4 nTPM)
- LCE2D: (tissue enriched, 150.2 nTPM)
- LCE3D: (tissue enhanced, 80.0 nTPM)
- LCE3E: (tissue enhanced, 19.0 nTPM)
- LCE4A (late cornified envelope 4A): (tissue enriched, 4.2 nTPM)
- LCE5A: (tissue enriched, 83.2 nTPM)
- LCE6A (late cornified envelope 6A): (tissue enriched, 232.3 nTPM)
- LCE7A: (tissue enriched, 2.0 nTPM)
- LFNG (LFNG O-fucosylpeptide 3-beta-N-acetylglucosaminyltransferase): (tissue enhanced, 54.9 nTPM)
- LGALS7: (tissue enhanced, 1404.3 nTPM)
- LGALS7B: (tissue enriched, 5653.1 nTPM)
- LGALSL: (tissue enhanced, 88.4 nTPM)
- LIPK: (tissue enriched, 27.4 nTPM)
- LIPM: (tissue enriched, 26.5 nTPM)
- LIPN: (tissue enriched, 25.2 nTPM)
- LOC102723971: (tissue enriched, 10.8 nTPM)
- LORICRIN (loricrin cornified envelope precursor protein): (tissue enriched, 1773.2 nTPM)
- LRP4: (tissue enhanced, 29.8 nTPM)
- LRRC15: (tissue enhanced, 6.7 nTPM)
- LTB4R: (tissue enhanced, 106.0 nTPM)
- LTB4R2: (tissue enhanced, 44.9 nTPM)
- LY6D: (tissue enhanced, 899.4 nTPM)
- LY6G6C: (tissue enriched, 553.8 nTPM)
- LY6G6D: (tissue enriched, 33.5 nTPM)
- LY6G6F: (tissue enhanced, 1.3 nTPM)
- LYG2 (lysozyme g2): (group enriched, 7.9 nTPM)
- LYPD3: (tissue enhanced, 661.0 nTPM)
- LYPD5 (LY6/PLAUR domain containing 5): (tissue enriched, 48.2 nTPM)
- LYPD6B: (tissue enhanced, 91.9 nTPM)
- MAB21L3: (tissue enhanced, 10.0 nTPM)
- METRNL: (tissue enhanced, 248.2 nTPM)
- MFSD2A: (tissue enhanced, 84.5 nTPM)
- MLANA: (tissue enriched, 40.6 nTPM)
- MMP27: (tissue enhanced, 2.3 nTPM)
- MMP3: (tissue enhanced, 72.2 nTPM)
- MPIG6B: (tissue enhanced, 7.7 nTPM)
- MPZL3: (tissue enhanced, 28.9 nTPM)
- MST1R: (tissue enhanced, 30.2 nTPM)
- MT4: (tissue enriched, 151.4 nTPM)
- MUCL1: (group enriched, 777.3 nTPM)
- MYC: (tissue enhanced, 277.4 nTPM)
- MYCL: (tissue enhanced, 37.4 nTPM)
- NCCRP1: (group enriched, 261.1 nTPM)
- NECTIN1: (tissue enhanced, 126.9 nTPM)
- NECTIN4: (group enriched, 110.2 nTPM)
- NEU2: (tissue enriched, 1.9 nTPM)
- NHLH2: (group enriched, 3.1 nTPM)
- NIPAL1: (tissue enhanced, 24.3 nTPM)
- NIPAL4: (tissue enhanced, 63.0 nTPM)
- NKPD1: (tissue enriched, 11.2 nTPM)
- NLRP10: (group enriched, 4.6 nTPM)
- NMU: (tissue enhanced, 36.3 nTPM)
- NOD2: (tissue enhanced, 12.8 nTPM)
- NPAS1: (tissue enhanced, 7.6 nTPM)
- NPY4R: (tissue enhanced, 2.8 nTPM)
- NR1D1: (tissue enhanced, 329.3 nTPM)
- NSG1: (tissue enhanced, 105.3 nTPM)
- NTF4: (tissue enhanced, 15.6 nTPM)
- NXPH4: (tissue enhanced, 18.4 nTPM)
- OBP2B: (tissue enhanced, 2.4 nTPM)
- OLFM2: (tissue enhanced, 85.3 nTPM)
- OTUB2: (group enriched, 7.2 nTPM)
- OTX1: (group enriched, 8.1 nTPM)
- OVOL1: (tissue enhanced, 49.1 nTPM)
- PAK6: (tissue enhanced, 26.9 nTPM)
- PARD6G: (tissue enhanced, 35.9 nTPM)
- PAX3: (tissue enhanced, 2.7 nTPM)
- PERP: (group enriched, 1079.2 nTPM)
- PGLYRP3: (group enriched, 49.2 nTPM)
- PGLYRP4: (group enriched, 13.5 nTPM)
- PHLDB3: (tissue enhanced, 44.4 nTPM)
- PKP1: (tissue enhanced, 665.0 nTPM)
- PKP3: (tissue enhanced, 212.8 nTPM)
- PLA2G2F: (group enriched, 14.3 nTPM)
- PLA2G3: (group enriched, 15.1 nTPM)
- PLA2G4D: (group enriched, 13.6 nTPM)
- PLA2G4E (phospholipase A2 group IVE): (tissue enriched, 14.5 nTPM)
- PLA2G4F: (tissue enriched, 73.7 nTPM)
- PLCH2: (tissue enhanced, 56.9 nTPM)
- PLEKHG5: (tissue enhanced, 96.9 nTPM)
- PLEKHN1: (tissue enhanced, 48.4 nTPM)
- PM20D1: (group enriched, 32.0 nTPM)
- PMEL: (tissue enhanced, 109.1 nTPM)
- PNLIPRP3: (tissue enhanced, 13.4 nTPM)
- PNPLA1: (tissue enriched, 22.5 nTPM)
- PNPLA5: (tissue enhanced, 2.9 nTPM)
- POF1B: (tissue enhanced, 118.4 nTPM)
- POSTN: (tissue enhanced, 195.7 nTPM)
- POU2F3: (tissue enriched, 44.9 nTPM)
- POU3F1: (group enriched, 30.9 nTPM)
- PPFIA3: (tissue enhanced, 41.4 nTPM)
- PPP1R13L: (tissue enhanced, 187.3 nTPM)
- PPP1R14C: (tissue enhanced, 90.3 nTPM)
- PRR9: (tissue enriched, 54.2 nTPM)
- PSAPL1: (group enriched, 95.9 nTPM)
- PSG7: (group enriched, 1.1 nTPM)
- PSORS1C2: (tissue enriched, 250.4 nTPM)
- PTGS1: (tissue enhanced, 144.0 nTPM)
- PTK6: (tissue enhanced, 51.4 nTPM)
- PYCARD: (tissue enhanced, 111.0 nTPM)
- PYDC1: (group enriched, 22.0 nTPM)
- RAB25: (tissue enhanced, 203.2 nTPM)
- RAB38: (tissue enhanced, 43.2 nTPM)
- RAB3D: (tissue enhanced, 50.1 nTPM)
- RAB7B: (tissue enhanced, 49.2 nTPM)
- RAPGEFL1: (tissue enhanced, 231.9 nTPM)
- RARG: (tissue enhanced, 114.7 nTPM)
- RASSF10: (tissue enhanced, 6.4 nTPM)
- RDH12: (group enriched, 61.5 nTPM)
- REEP4: (tissue enhanced, 91.6 nTPM)
- RHOV: (tissue enhanced, 129.0 nTPM)
- RIN1 (Ras and Rab interactor 1): (tissue enhanced, 9.0 nTPM)
- RNASE7: (tissue enhanced, 26.3 nTPM)
- RNF222: (tissue enhanced, 6.7 nTPM)
- RNF225: (tissue enhanced, 4.2 nTPM)
- RNF227: (tissue enriched, 61.0 nTPM)
- RNF39: (tissue enhanced, 63.7 nTPM)
- RORA: (tissue enhanced, 77.7 nTPM)
- RPTN (repetin): (tissue enhanced, 28.1 nTPM)
- S100A3: (tissue enriched, 98.8 nTPM)
- S100A5: (tissue enhanced, 2.6 nTPM)
- S100A7A: (group enriched, 2.3 nTPM)
- SACK1B: (tissue enhanced, 24.4 nTPM)
- SACK1C: (group enriched, 40.1 nTPM)
- SACK1G: (tissue enhanced, 65.2 nTPM)
- SACK1H: (tissue enhanced, 33.5 nTPM)
- SAPCD1: (tissue enhanced, 27.5 nTPM)
- SBSN: (tissue enhanced, 2318.1 nTPM)
- SCEL: (tissue enhanced, 285.8 nTPM)
- SCGB2A2: (group enriched, 689.2 nTPM)
- SCYGR2: (tissue enriched, 1.6 nTPM)
- SCYGR3: (tissue enriched, 2.2 nTPM)
- SCYGR6 (small cysteine and glycine repeat containing 6): (tissue enriched, 3.9 nTPM)
- SCYGR7: (tissue enriched, 3.7 nTPM)
- SCYGR8 (small cysteine and glycine repeat containing 8): (tissue enriched, 3.1 nTPM)
- SDC1: (tissue enhanced, 422.7 nTPM)
- SDR16C5 (short chain dehydrogenase/reductase family 16C member 5): (tissue enhanced, 47.5 nTPM)
- SDR42E1: (tissue enhanced, 8.7 nTPM)
- SDR9C7: (tissue enhanced, 56.4 nTPM)
- SERPINA12 (serpin family A member 12): (tissue enriched, 413.1 nTPM)
- SERPINB12: (group enriched, 55.7 nTPM)
- SERPINB2 (serpin family B member 2): (tissue enhanced, 84.1 nTPM)
- SERPINB5: (tissue enhanced, 242.0 nTPM)
- SERPINB7: (group enriched, 122.1 nTPM)
- SERPINB8: (tissue enhanced, 55.1 nTPM)
- SFN: (tissue enhanced, 1183.0 nTPM)
- SH3RF2: (tissue enhanced, 53.6 nTPM)
- SLC10A6: (tissue enhanced, 12.3 nTPM)
- SLC24A5: (tissue enriched, 7.8 nTPM)
- SLC37A2: (tissue enhanced, 37.1 nTPM)
- SLC39A2: (tissue enhanced, 35.8 nTPM)
- SLC44A5 (solute carrier family 44 member 5): (tissue enhanced, 10.1 nTPM)
- SLC46A2: (tissue enhanced, 24.0 nTPM)
- SLC52A1 (solute carrier family 52 member 1): (group enriched, 10.4 nTPM)
- SLC6A2: (tissue enhanced, 4.4 nTPM)
- SLC6A9: (tissue enhanced, 43.4 nTPM)
- SLC9C1: (group enriched, 2.0 nTPM)
- SLURP1: (group enriched, 854.7 nTPM)
- SLURP2: (tissue enhanced, 332.1 nTPM)
- SNORC: (group enriched, 31.3 nTPM)
- SOX15: (tissue enhanced, 48.3 nTPM)
- SOX21: (group enriched, 15.0 nTPM)
- SP6: (tissue enhanced, 13.9 nTPM)
- SPINK5 (serine peptidase inhibitor Kazal type 5): (group enriched, 300.2 nTPM)
- SPRR2B (small proline rich protein 2B): (tissue enhanced, 41.3 nTPM)
- SPRR2E: (tissue enhanced, 1202.2 nTPM)
- SPRR2G: (tissue enriched, 928.8 nTPM)
- SPRR4: (tissue enriched, 135.5 nTPM)
- SPRR5: (tissue enriched, 111.4 nTPM)
- SPTBN2: (tissue enhanced, 59.9 nTPM)
- SPTSSB: (tissue enhanced, 58.9 nTPM)
- SRGAP2B: (group enriched, 15.1 nTPM)
- SRY: (tissue enhanced, 1.6 nTPM)
- STAC2: (tissue enhanced, 49.0 nTPM)
- SULT1E1: (tissue enhanced, 18.4 nTPM)
- SULT2B1: (tissue enhanced, 195.8 nTPM)
- SYT8: (tissue enhanced, 64.9 nTPM)
- TACSTD2: (tissue enhanced, 554.9 nTPM)
- TBPL2: (tissue enhanced, 1.2 nTPM)
- TCHH: (tissue enriched, 37.1 nTPM)
- TENT5B (terminal nucleotidyltransferase 5B): (tissue enhanced, 115.9 nTPM)
- TET3: (tissue enhanced, 14.7 nTPM)
- TFAP2A: (tissue enhanced, 63.0 nTPM)
- TFAP2C: (tissue enhanced, 50.3 nTPM)
- TGM5 (transglutaminase 5): (tissue enhanced, 37.4 nTPM)
- THEM5: (tissue enriched, 137.8 nTPM)
- TINCR: (tissue enhanced, 134.3 nTPM)
- TLCD3A: (tissue enhanced, 70.8 nTPM)
- TMEM154: (tissue enhanced, 45.7 nTPM)
- TMEM265: (tissue enhanced, 11.9 nTPM)
- TMEM271: (tissue enhanced, 3.5 nTPM)
- TMEM40: (group enriched, 61.8 nTPM)
- TMEM45A: (tissue enriched, 449.0 nTPM)
- TMEM79: (tissue enhanced, 88.6 nTPM)
- TMEM86A: (tissue enhanced, 17.2 nTPM)
- TMPRSS11F: (group enriched, 8.8 nTPM)
- TMPRSS13: (tissue enhanced, 36.8 nTPM)
- TNFRSF18: (tissue enhanced, 36.5 nTPM)
- TNFRSF19: (tissue enhanced, 101.5 nTPM)
- TNS4: (tissue enhanced, 193.9 nTPM)
- TP53AIP1: (group enriched, 19.2 nTPM)
- TP63: (tissue enhanced, 129.6 nTPM)
- TP73: (tissue enhanced, 6.2 nTPM)
- TREX2: (tissue enhanced, 25.9 nTPM)
- TRIM29: (tissue enhanced, 719.7 nTPM)
- TRPM1: (group enriched, 4.6 nTPM)
- TRPV3: (group enriched, 5.0 nTPM)
- TSPAN10: (tissue enhanced, 1.5 nTPM)
- TUFT1: (tissue enhanced, 105.2 nTPM)
- TYR: (tissue enriched, 29.8 nTPM)
- TYRP1: (group enriched, 137.2 nTPM)
- UCN2: (tissue enhanced, 12.4 nTPM)
- UGT3A2 (UDP glycosyltransferase family 3 member A2): (tissue enhanced, 9.7 nTPM)
- UNC93A (unc-93 homolog A): (group enriched, 18.2 nTPM)
- USH1G: (tissue enhanced, 2.7 nTPM)
- VANGL2 (VANGL planar cell polarity protein 2): (tissue enhanced, 35.5 nTPM)
- VSIG10L2: (group enriched, 17.4 nTPM)
- VSIG8: (tissue enhanced, 23.6 nTPM)
- WFDC12: (tissue enriched, 39.6 nTPM)
- WFDC3: (group enriched, 15.9 nTPM)
- WFDC5: (tissue enriched, 376.0 nTPM)
- WNT10A: (tissue enhanced, 8.4 nTPM)
- WNT16 (Wnt family member 16): (group enriched, 19.4 nTPM)
- WNT3 (Wnt family member 3): (group enriched, 26.7 nTPM)
- WNT4: (tissue enhanced, 38.5 nTPM)
- WNT7B: (tissue enhanced, 16.9 nTPM)
- XG: (tissue enhanced, 33.7 nTPM)
- XKRX: (tissue enhanced, 9.3 nTPM)
- ZNF385A: (tissue enhanced, 149.8 nTPM)
- ZNF750: (tissue enhanced, 135.0 nTPM)
